microRNA set: nuclear-transcribed mRNA catabolic process, RNase MRP-dependent (GO:0000294)
Species: Homo sapiens
Database: miEAA, GO Annotations indirect mature

microRNAs (46):
- hsa-miR-1302
- hsa-miR-3611
- hsa-miR-6835-5p
- hsa-miR-518b
- hsa-miR-6858-3p
- hsa-miR-186-5p
- hsa-miR-3922-5p
- hsa-miR-4676-5p
- hsa-miR-4472
- hsa-miR-4298
- hsa-miR-483-3p
- hsa-miR-6867-5p
- hsa-miR-4753-5p
- hsa-miR-6818-5p
- hsa-miR-6791-5p
- hsa-miR-4493
- hsa-miR-6752-5p
- hsa-miR-575
- hsa-miR-663b
- hsa-miR-6126
- hsa-miR-6751-5p
- hsa-miR-518c-3p
- hsa-miR-9-5p
- hsa-miR-6803-5p
- hsa-miR-423-3p
- hsa-miR-518d-3p
- hsa-miR-6851-3p
- hsa-miR-92a-2-5p
- hsa-miR-6775-3p
- hsa-miR-4635
- hsa-miR-328-3p
- hsa-miR-335-5p
- hsa-miR-511-3p
- hsa-miR-1291
- hsa-miR-4292
- hsa-miR-4447
- hsa-miR-93-5p
- hsa-miR-6842-5p
- hsa-miR-7110-5p
- hsa-miR-518f-3p
- hsa-miR-518a-3p
- hsa-miR-3194-5p
- hsa-miR-6865-5p
- hsa-miR-874-5p
- hsa-miR-605-3p
- hsa-miR-6815-5p
